Tyrphostin B44
Homo sapiens, Probes & Drugs

Targets (23):
- ALOX12 (arachidonate 12-lipoxygenase, 12S type): biochemical pActivity 5.15
- ALOX15 (arachidonate 15-lipoxygenase): biochemical pActivity 5.0
- AMPC: biochemical pActivity 5.05
- BLM (BLM RecQ like helicase): biochemical pActivity 4.35
- CYP1A2 (cytochrome P450 family 1 subfamily A member 2): biochemical pActivity 4.5
- CYP2C19 (cytochrome P450 family 2 subfamily C member 19): biochemical pActivity 4.4
- CYP3A4 (cytochrome P450 family 3 subfamily A member 4): biochemical pActivity 4.8
- FTL (ferritin light chain): biochemical pActivity 4.5
- GMNN (geminin DNA replication inhibitor): biochemical pActivity 5.5
- HSD17B10 (hydroxysteroid 17-beta dehydrogenase 10): biochemical pActivity 4.55
- KDM4E (lysine demethylase 4E): biochemical pActivity 4.75
- KMT2A (lysine methyltransferase 2A): biochemical pActivity 4.58
- LMNA (lamin A/C): biochemical pActivity 4.95
- MAPK1 (mitogen-activated protein kinase 1): biochemical pActivity 4.6
- MAPT (microtubule associated protein tau): biochemical pActivity 4.92
- MEN1 (menin 1): biochemical pActivity 4.58
- NFKB1 (nuclear factor kappa B subunit 1): biochemical pActivity 5.1
- PMP22 (peripheral myelin protein 22): biochemical pActivity 4.52
- RORC (RAR related orphan receptor C): biochemical pActivity 4.68
- SMN1 (survival of motor neuron 1, telomeric): biochemical pActivity 4.9
- THPO (thrombopoietin): biochemical pActivity 5.2
- TP53 (tumor protein p53): biochemical pActivity 4.8
- TSHR (thyroid stimulating hormone receptor): biochemical pActivity 4.4
